# positive regulation of glial cell apoptotic process

Organism: Rattus norvegicus
Source: Gene Ontology annotations
Aspect: biological process
Evidence codes: IDA direct assay; IMP mutant phenotype

Any process that activates or increases the frequency, rate, or extent of glial cell apoptotic process.

Genes annotated directly (3):
- Cdk5 (cyclin-dependent kinase 5): involved in, IMP PMID:28153522
- Mapk8 (mitogen-activated protein kinase 8): involved in, IMP PMID:14997384
- Ptger2 (prostaglandin E receptor 2): involved in, IDA PMID:25715797

Further genes annotated to more specific terms (2):
Akap12, Cers6

Identifier: GO:0034352
Synonyms: up regulation of glial cell apoptosis; up-regulation of glial cell apoptosis; upregulation of glial cell apoptosis
Parent terms: is a regulation of glial cell apoptotic process; is a positive regulation of apoptotic process
Regulates: positively regulates glial cell apoptotic process
Child terms with annotated genes: positive regulation of oligodendrocyte apoptotic process (2)
